# pentetrazol

Organism: Homo sapiens
Source: Probes & Drugs

Targets (5):
- MEN1 (menin 1): biochemical pActivity 4.4
- BLM (BLM RecQ like helicase): biochemical pActivity 8.55
- KMT2A (lysine methyltransferase 2A): biochemical pActivity 4.4
- MAPT (microtubule associated protein tau): biochemical pActivity 6.05
- ALDH1A1 (aldehyde dehydrogenase 1 family member A1): biochemical pActivity 4.4
